Hypodontia
Homo sapiens, Enrichr library GeDiPNet 2023

Set type: genes associated with a disease
Resource: http://gedipnet.bicnirrh.res.in/

Genes (185):
AARS1 ACOX1 ACTL6B ADAMTS2 ANKRD11 AP3B2 APC ARHGAP15 ARV1 ATP6V1A ATP6V1B2 AXIN2 BAZ1B BBS1 BCL11B BCOR CACNA1A CACNA1B CACNA1S CCBE1 CCDC28B CDH1 CEP152 CFAP418 CHSY1
CLDN1 CLIP2 CLTC CNKSR2 COL17A1 CPLX1 CTBP1 CTC1 CTSK CYFIP2 DDX59 DHDDS DKC1 DNM1 DVL1 DVL3 DYNC2LI1 EBF3 EDA EDAR EDARADD EEF1A2 ELN EVC EVC2
FGD1 FGF10 FGF12 FGF3 FGFR1 FGFR2 FGFR3 FGFRL1 FLNA FLNB FOXC1 FOXP1 FZD2 GABRB2 GABRG2 GDF5 GLI1 GRHL2 GRHL3 GRIN2D GTF2I GTF2IRD1 HCN1 HMGA2 HNRNPK
HSPA9 HUWE1 IFT122 IFT43 IFT52 IKBKG IRF6 IRX5 ITGB4 KCNA2 KCNB1 KCNH1 KCNJ2 KDF1 KDM6A KIF1C KMT2D KREMEN1 LAMA3 LAMB3 LAMC2 LEMD3 LETM1 LIMK1 LMNA
LRP4 LRP6 LTBP3 MBTPS2 MLXIPL MSX1 NECAP1 NECTIN1 NELFA NFKBIA NHP2 NKX2-1 NOL11 NOP10 NSD2 NTRK2 NUS1 NXN OFD1 PARN PARS2 PAX9 PERP PIGL PIK3C2A
PIK3R1 PITX2 POLR1C POLR3A POLR3B PORCN PPP1R15B PPP2R3C PPP3CA PRKAR1A PTH1R PUS7 RAP1A RAP1B RBM28 RFC2 RMRP ROR2 RPS6KA3 RTEL1 SATB2 SCN3A SCN8A SH3BP2 SLC13A5
SLC1A2 SLC25A24 SLC39A13 STXBP1 SUMO1 SYNGAP1 SYNJ1 SZT2 TBL2 TBX3 TERC TERT TGFA TINF2 TP63 TRAF6 TRAK1 TRIM37 TRIO TRPV3 TSPEAR UBA5 UBR1 USB1 WDR19
WDR35 WHCR WNT10A WNT10B WNT5A WRAP53 WWOX XYLT1 YWHAG ZMPSTE24
